Relations of Homo sapiens SLC44A2 in curated interaction databases, through Pathway Commons

SLC44A2 interacts with BDKRB1 (IntAct/BioGRID) [PMID 28298427]; CD81 (IntAct) [PMID 32900848]; CD9 (IntAct) [PMID 26686862]; HNRNPH1 (BioGRID) [PMID 26760575]; HTR2B (IntAct/BioGRID) [PMID 28298427]; LGALS3 (BioGRID) [PMID 33961781]; LGALS9 (BioGRID) [PMID 33961781]; RP2 (IntAct/BioGRID) [PMID 26186194, 28514442, 33961781]; STUM (BioGRID) [PMID 33961781]; TEX101 (IntAct/BioGRID) [PMID 30097533]; TRIM67 (BioGRID) [PMID 36215168]; TRPV2 (IntAct) [PMID 29719613]; ZDHHC12 (BioGRID) [PMID 33961781].